# co-transcriptional mRNA 3'-end processing, cleavage and polyadenylation pathway

Organism: Danio rerio
Source: Gene Ontology annotations
Aspect: biological process
Evidence codes: IBA biological aspect of ancestor; ISS sequence or structural similarity

Any process involved in transcription termination-coupled 3' processing of RNA polymerase II mRNA transcripts by the 3' end cleavage and addition of a poly(A) tail.

Genes annotated directly (5):
- cpsf6 (cleavage and polyadenylation specific factor 6): involved in, ISS
- cstf3 (cleavage stimulation factor subunit 3): involved in, IBA
- nudt21 (nudix hydrolase 21): involved in, ISS
- ssu72 (SSU72 homolog, RNA polymerase II CTD phosphatase): involved in, IBA
- tut1 (terminal uridylyl transferase 1, U6 snRNA-specific): involved in, ISS

Identifier: GO:0180010
Synonyms: cotranscriptional 3' processing of RNA polymerase II mRNA transcripts
Parent terms: is a mRNA 3'-end processing; is a co-transcriptional RNA 3'-end processing, cleavage and polyadenylation pathway
